GO term: cellulose synthase (UDP-forming) activity
Species: Escherichia coli K-12
Database: Gene Ontology annotations
Description: Catalysis of the reaction: UDP-glucose + ((1,4)-beta-D-glucosyl)(n) = UDP + ((1,4)-beta-D-glucosyl)(n+1).
Identifier: GO:0016760
Parent terms: is a cellulose synthase activity; is a UDP-glucosyltransferase activity
Aspect: molecular function
Evidence codes: IEA electronic annotation

Genes annotated directly (1):
- bcsA (cellulose synthase catalytic subunit): enables, IEA
